Organism: Homo sapiens
Source: TFLink, small-scale evidence

Targets (27):
- CCL5 (C-C motif chemokine ligand 5): inferred by curator [TRRUST]; PMID 29087512, 15228586
- CD40 (CD40 molecule): inferred by curator [TRRUST]; PMID 29087512, 9733827
- CD58 (CD58 molecule): inferred by curator [TRRUST]; PMID 29087512, 9733827
- CXCL8 (C-X-C motif chemokine ligand 8): inferred by curator [TRRUST]; PMID 29087512, 12296854
- EBI3 (Epstein-Barr virus induced 3): inferred by curator [TRRUST]; PMID 29087512, 9733827
- FAS (Fas cell surface death receptor): inferred by curator [TRRUST]; PMID 29087512, 9733827
- FASN (fatty acid synthase): inferred by curator [TRRUST]; PMID 29087512, 9733827
- HES1 (hes family bHLH transcription factor 1): inferred by curator [FANTOM4_via_DoRothEA]; PMID 15536134, 20211142
- HOXA10 (homeobox A10): inferred by curator [IntAct_via_DoRothEA]; PMID 23850221, 24234451
- HOXB2 (homeobox B2): inferred by curator [IntAct_via_DoRothEA]; PMID 23850221, 24234451
- HOXB5 (homeobox B5): inferred by curator [IntAct_via_DoRothEA]; PMID 23850221, 24234451
- HOXD3 (homeobox D3): inferred by curator [IntAct_via_DoRothEA]; PMID 23850221, 24234451
- ICAM1 (intercellular adhesion molecule 1): inferred by curator [TRRUST]; PMID 12490396, 29087512, 9990039, 9733827
- IFNB1 (interferon beta 1): inferred by curator [TRRUST]; PMID 29087512, 10074115
- IL1B (interleukin 1 beta): inferred by curator [TRRUST]; PMID 29087512, 15228586
- IRX3 (iroquois homeobox 3): inferred by curator [IntAct_via_DoRothEA]; PMID 23850221, 24234451
- MMP1 (matrix metallopeptidase 1): inferred by curator [TRRUST]; PMID 29087512, 11376631
- MMP3 (matrix metallopeptidase 3): inferred by curator [TRRUST]; PMID 29087512, 11376631
- MMP9 (matrix metallopeptidase 9): inferred by curator [TRRUST]; PMID 29087512, 11376631
- NANOS2 (nanos C2HC-type zinc finger 2): inferred by curator [TRRUST]; PMID 17478759, 29087512
- NFKB1 (nuclear factor kappa B subunit 1): inferred by curator [TRRUST]; PMID 20173029, 18606063, 11278471, 17148610, 12885753, 8262046 and 4 more
- NOS2 (nitric oxide synthase 2): inferred by curator [TRRUST]; PMID 17478759, 29087512
- PON2 (paraoxonase 2): inferred by curator [ReMap, TRRUST]; PMID 29087512, 29126285, 19401157
- RELA (RELA proto-oncogene, NF-kB subunit): inferred by curator [TRRUST]; PMID 25759022, 20173029, 18606063, 11278471, 17148610, 12885753 and 9 more
- S100A6 (S100 calcium binding protein A6): inferred by curator [TRRUST]; PMID 29087512, 12859951
- TNFSF10 (TNF superfamily member 10): inferred by curator [TRRUST]; PMID 11544302, 29087512
- TRAF1 (TNF receptor associated factor 1): inferred by curator [TRRUST]; PMID 29087512, 9733827

Transcription factor: NFKBIA (NFKB inhibitor alpha)
